centrosome
Homo sapiens, Harmonizome dataset COMPARTMENTS Experimental Protein Localization Evidence Scores

A structure comprised of a core structure (in most organisms, a pair of centrioles) and peripheral material from which a microtubule-based structure, such as a spindle apparatus, is organized. Centrosomes occur close to the nucleus during interphase in many eukaryotic cells, though in animal cells it changes continually during the cell-division cycle. (Gene Ontology, GO_0005813)

Set type: cellular component
Association: protein-cellular component associations by integrating evidence from experimental studies
Measurement: association by data aggregation

Genes (230):
CDK5RAP2 PCNT TTI2 INPP4B MKKS WDR37 TERB2 PCM1 TOP6BL CEP170 PCYT2 TACC3 ZNF766 AVEN PEAR1 CDC45 MDH1 CEP20 APOA4 CEP152 DYNC1H1 MAP7D3 MED20 MAPRE1 WDR83
ADCK2 COBL N4BP2 PRICKLE3 CROCC THAP6 RPAP3 DYNC2I1 TTC39A RENBP CLEC11A WDR90 SAXO6 PLK4 LGI2 NUDT17 LONRF1 HIPK1 ENGASE QRSL1 SMAD4 ZFAND1 RAPH1 PKN2 RAB23
APEX1 MED12 SNAP29 CYLD TNFAIP3 HAUS2 HAUS7 LIPT2 KATNA1 TDRKH TUB UQCC6 TMC3 NFE2L2 ZNF76 AATF CYB5D2 CSK FRMD4B TBC1D9 KIFAP3 MCM3 MINDY1 SLC35A5 BRMS1
GPR132 BUD31 ATG5 TRIM38 NIN HPS4 TUBGCP5 TUBGCP4 UNC5CL CEP164 PAN3 TSEN2 C9orf40 EDRF1 SLC1A4 DNAL4 SOCS6 GINS4 NCAN ZRANB3 DPF2 FRMD5 MTCL3 AKAP9 AKAP7
NDRG2 EIPR1 MYCBP AACS TXLNA SYNJ1 DYNC2I2 MTMR11 OSGEP ID2 COP1 CAPRIN2 BLTP1 PLEKHA4 STXBP1 RAB15 ZNF280D AUNIP BCAR3 POLR3H HSCB TYSND1 NIT2 KIAA0753 TRPC4AP
TWSG1 CEMIP OBSL1 ZFP90 MAPKAPK2 ZNF274 P2RY11 SFR1 CLDND1 POLR3E POLR3F KXD1 CLMB CPA4 SLAIN2 MBP CEP192 USF3 CHMP1A RIC8B DCTN2 NECTIN3 LRRC7 RSRC2 MPHOSPH9
PGLS NGLY1 CCP110 FKBP11 SORBS1 SNAP91 PSMB4 PRKAR2B ZNF112 ARHGAP40 NUP107 XRCC4 KIFC1 TSPYL2 ZNF519 BLOC1S6 TRIM2 DENND10 CHPF CAPS2 MEAF6 HEMK2 GPR142 AAAS UBQLN4
DEMA1 GNB5 PXN PMS1 VPS37A UBR4 AGPAT2 ENKD1 PSMA1 SYTL4 ARL6IP6 CD82 DCAF13 HMMR MAP4K3 HARBI1 UBASH3B TMEM132C ANKRD45 EXOC6 DHRS1 ELL2 EYA2 EYA4 ACADS
PDE8B TRPM2 NCAPG APOL6 ALPK1 DYNC1LI1 ARHGAP29 ASAP1 ADNP CUEDC1 TCEA2 SMAD7 ZNF701 VANGL1 CEP350 CNTROB TFAP2A GP1BA ZC3H8 USP37 NAE1 PAFAH1B1 PACRGL RPIA PPP2R1B
TRDMT1 CPE NHERF1 AURKA DAPK1
